Cell type: Mature macrophage, Bronchoalveolar lavage
Species: Homo sapiens
Database: CellMarker 2.0
Papers: Circuits between infected macrophages and T cells in SARS-CoV-2 pneumonia. Nature 2021 (PMID 33429418)
Tissue: Bronchoalveolar lavage
Condition: normal

Marker genes (1):
- MRC1 (mannose receptor C-type 1): reported as CD206; experiment (PMID 33429418)
